Organism: Danio rerio
Source: Gene Ontology annotations
Aspect: molecular function
Evidence codes: IEA electronic annotation; ISS sequence or structural similarity

Genes annotated directly (4):
- ext1b (exostosin glycosyltransferase 1b): enables, IEA; ISS
- ext1c (exostoses (multiple) 1c): enables, IEA; ISS
- ext2 (exostosin glycosyltransferase 2): enables, ISS PMID:15603738
- ext1a (exostosin glycosyltransferase 1a): enables, IEA; ISS

GO term: N-acetylglucosaminyl-proteoglycan 4-beta-glucuronosyltransferase activity
Catalysis of the reaction: 3-O-{alpha-D-GlcNAc-[(1->4)-beta-D-GlcA-(1->4)-alpha-D-GlcNAc](n)-(1->4)-beta-D-GlcA-(1->3)-beta-D-Gal-(1->3)-beta-D-Gal-(1->4)-beta-D-Xyl}-L-seryl-[protein] + UDP-alpha-D-glucuronate = 3-O-{[(1->4)-beta-D-GlcA-(1->4)-alpha-D-GlcNAc](n+1)-(1->4)-beta-D-GlcA-(1->3)-beta-D-Gal-(1->3)-beta-D-Gal-(1->4)-beta-D-Xyl}-L-seryl-[protein] + H+ + UDP.
Identifier: GO:0050509
Synonyms: N-acetylglucosaminyl-proteoglycan 4-b-glucuronosyltransferase activity
Parent terms: is a glucuronosyltransferase activity
